Cell type: Alpha cell (α cell), Pancreas
Species: Homo sapiens
Database: CellMarker 2.0
Cell Ontology: CL:0000171
Papers: A Single-Cell Transcriptome Atlas of the Human Pancreas. Cell systems 2016 (PMID 27693023) | Single-Cell Analysis of Human Pancreas Reveals Transcriptional Signatures of Aging and Somatic Mutation Patterns. Cell 2017 (PMID 28965763) | Single-Cell Heterogeneity Analysis and CRISPR Screen Identify Key β-Cell-Specific Disease Genes. Cell reports 2019 (PMID 30865899) | Flexible experimental designs for valid single-cell RNA-sequencing experiments allowing batch effects correction. Nature communications 2020 (PMID 32612268) | Single-Nucleus and In Situ RNA-Sequencing Reveal Cell Topographies in the Human Pancreas. Gastroenterology 2020 (PMID 33212097) | Efficient and precise single-cell reference atlas mapping with Symphony. Nature communications 2021 (PMID 34620862) | TAZ promotes PDX3‑mediated insulinogenesis. Cellular and molecular life sciences : CMLS 2022 (PMID 35279781)
Tissue: Pancreas
Condition: normal

Marker genes (19):
- FEV (FEV transcription factor, ETS family member): single-cell sequencing (PMID 27693023)
- MAFB (MAF bZIP transcription factor B): single-cell sequencing (PMID 27693023)
- PGR (progesterone receptor): single-cell sequencing (PMID 27693023)
- HMGB3 (high mobility group box 3): single-cell sequencing (PMID 27693023)
- GBA1 (glucosylceramidase beta 1): single-cell sequencing (PMID 27693023)
- PLCE1 (phospholipase C epsilon 1): single-cell sequencing (PMID 27693023)
- LOXL4 (lysyl oxidase like 4): single-cell sequencing (PMID 27693023)
- CRYBA2 (crystallin beta A2): single-cell sequencing (PMID 27693023)
- LDB2 (LIM domain binding 2): reported as CLIM1; single-cell sequencing (PMID 27693023)
- PAX6 (paired box 6): experiment (PMID 35279781)
- ARX (aristaless related homeobox): single-cell sequencing (PMID 27693023)
- RGS4 (regulator of G protein signaling 4): reported as RGP4; single-cell sequencing (PMID 27693023)
- SMARCA1 (SNF2 related chromatin remodeling ATPase 1): single-cell sequencing (PMID 27693023)
- TM4SF4 (transmembrane 4 L six family member 4): reported as ILTMP; single-cell sequencing (PMID 27693023)
- RFX6 (regulatory factor X6): single-cell sequencing (PMID 27693023)
- IRX2 (iroquois homeobox 2): single-cell sequencing (PMID 27693023)
- GCG (glucagon): experiment (PMID 30865899, 32612268, 33212097, 34620862); single-cell sequencing (PMID 28965763)
- KLHL41 (kelch like family member 41): single-cell sequencing (PMID 27693023)
- PTGER3 (prostaglandin E receptor 3): reported as PGE2-R; single-cell sequencing (PMID 27693023)
